# formation of primary germ layer

Organism: Macaca mulatta
Source: Gene Ontology annotations
Aspect: biological process
Evidence codes: IEA electronic annotation

The formation of the ectoderm, mesoderm and endoderm during gastrulation.

Genes annotated directly: involved in, IEA (5):
ATOH8, ITGA5, ITGA8, ITGAV, NODAL

Further genes annotated to more specific terms (54):
EOMES LAMB1 MMP14 DUSP1 ITGA2 ITGB2 FOXC1 ITGB3 COL4A2 TBXT FN1 DUSP2 DUSP5 SETD2 HOXA11 MESP1 ITGA4 HMGA2 PAF1 KDM6B ITGA7 ITGB4 MMP8 MMP15 ITGB1
BMP4 MMP2 VTN MSGN1 RTF1 CRB2 INHBA MESP2 COL6A1 COL11A1 COL8A1 SOX17 ITGA3 LAMA3 LAMB3 BRD3 MIXL1 ITGB5 LEO1 DUSP4 AHDC1 SIX2 CTR9 SNAI1 CDC73
TAF10 TBX19 COL12A1 MMP9

Identifier: GO:0001704
Parent terms: is a anatomical structure formation involved in morphogenesis; part of gastrulation
Child terms with annotated genes: endoderm formation (38); mesoderm formation (22); cell fate commitment involved in formation of primary germ layer (9)
